positive regulation of oxidative stress-induced neuron intrinsic apoptotic signaling pathway
Mus musculus, Gene Ontology annotations

Any process that activates or increases the frequency, rate or extent of oxidative stress-induced neuron intrinsic apoptotic signaling pathway.

Identifier: GO:1903378
Synonyms: positive regulation of neuron intrinsic apoptotic signaling pathway in response to oxidative stress; up regulation of neuron intrinsic apoptotic signaling pathway in response to oxidative stress; up-regulation of neuron intrinsic apoptotic signaling pathway in response to oxidative stress; upregulation of neuron intrinsic apoptotic signaling pathway in response to oxidative stress
Parent terms: is a positive regulation of neuron apoptotic process; is a positive regulation of oxidative stress-induced intrinsic apoptotic signaling pathway; is a regulation of oxidative stress-induced neuron intrinsic apoptotic signaling pathway
Regulates: positively regulates neuron intrinsic apoptotic signaling pathway in response to oxidative stress
Aspect: biological process
Evidence codes: IBA biological aspect of ancestor; IEA electronic annotation; IMP mutant phenotype; ISO sequence orthology

Genes annotated directly (4):
- Mmp2 (matrix metallopeptidase 2): involved in, ISO; IEA
- Mcl1 (myeloid cell leukemia sequence 1): involved in, IMP (occurs in primary neuron (sensu Teleostei); occurs in brain) PMID:23858059; IEA; ISO
- Adcy10 (adenylate cyclase 10): involved in, ISO
- Fbxw7 (F-box and WD-40 domain protein 7): involved in, IMP PMID:23858059; IBA; IEA; ISO
